detection of fungus
Macaca mulatta, Gene Ontology annotations

The series of events in which a stimulus from a fungus is received and converted into a molecular signal.

Identifier: GO:0016046
Synonyms: detection of fungi
Parent terms: is a response to fungus; is a detection of other organism
Child terms with annotated genes: detection of yeast (1)
Aspect: biological process
Evidence codes: IEA electronic annotation

Genes annotated directly (1):
- CLEC7A (C-type lectin domain containing 7A): involved in, IEA

Further genes annotated to more specific terms (1):
CLEC6A
